HTR2B (Homo sapiens): relations recorded in curated interaction databases

HTR2B interacts with ABCA3 (IntAct/BioGRID) [PMID 28298427]; AGTR1 (BioGRID) [PMID 19023134]; ATP1B1 (IntAct/BioGRID) [PMID 28298427]; BNIP3 (IntAct/BioGRID) [PMID 28298427]; BNIP3L (IntAct/BioGRID) [PMID 28298427]; CBR1 (IntAct/BioGRID) [PMID 28298427]; CHPT1 (IntAct/BioGRID) [PMID 28298427]; G6PC3 (IntAct/BioGRID) [PMID 28298427]; GNA11 (HPRD) [PMID 11916537]; GNAQ (HPRD) [PMID 11916537]; HAT1 (IntAct/BioGRID) [PMID 28298427]; HDGFL2 (IntAct/BioGRID) [PMID 28298427]; HTR2A (IntAct) [PMID 28258217]; HTR2C (IntAct) [PMID 28258217]; INSIG1 (IntAct/BioGRID) [PMID 28298427]; KIF19 (IntAct/BioGRID) [PMID 28298427]; LNX1 (BioGRID) [PMID 22889411]; MATR3 (IntAct/BioGRID) [PMID 28298427]; METRN (IntAct/BioGRID) [PMID 28298427]; MPDZ (IntAct) [PMID 11150294]; NAT14 (IntAct/BioGRID) [PMID 28298427]; NIPA2 (IntAct/BioGRID) [PMID 28298427]; OAT (IntAct/BioGRID) [PMID 30021884]; OAZ1 (IntAct/BioGRID) [PMID 28298427]; ONECUT1 (BIND) [PMID 14988562].
HTR2B interacts with PLLP (IntAct/BioGRID) [PMID 28298427]; PPP1R3F (IntAct/BioGRID) [PMID 28298427]; RAE1 (IntAct/BioGRID) [PMID 28298427]; SLC31A2 (IntAct/BioGRID) [PMID 28298427]; SLC37A1 (IntAct/BioGRID) [PMID 28298427]; SLC44A2 (IntAct/BioGRID) [PMID 28298427]; SNTA1 (BioGRID) [PMID 15123239]; TRAM1L1 (IntAct/BioGRID) [PMID 28298427]; WRNIP1 (IntAct) [PMID 26617989].